Organism: Mus musculus
Source: Gene Ontology annotations
Aspect: biological process
Evidence codes: IMP mutant phenotype

Genes annotated directly (3):
- Lhx1 (LIM homeobox protein 1): involved in, IMP PMID:14695376
- Ctnnb1 (catenin beta 1): acts upstream of or within, IMP PMID:17532316
- Wnt7a (WNT family member 7A): involved in, IMP PMID:14695376

Further genes annotated to more specific terms (4):
Errfi1 Csmd1 Cdh1 C3

GO term: oviduct development
The reproductive developmental process whose specific outcome is the progression of an oviduct over time, from its formation to the mature structure. An oviduct is a tube through which an ova passes from the ovary to the uterus, or from the ovary to the outside of the organism.
Identifier: GO:0060066
Parent terms: is a tube development; is a reproductive structure development; is a animal gross anatomical part developmental process
Child terms with annotated genes: oviduct epithelium development (5)
